ALB (Homo sapiens): relations recorded in MSigDB transcription factor motif sets

ALB has its expression controlled by ATF2; ATP12A; CEBPA; CEBPB; CEBPG; CUX1; FOXO4; HLF; HNF1A; NF1; NFIL3.